Organism: Homo sapiens
Source: miEAA, GO Annotations indirect mature

microRNAs (604):
hsa-let-7a-5p, hsa-let-7b-5p, hsa-let-7c-5p, hsa-let-7d-5p, hsa-let-7e-5p, hsa-let-7f-5p, hsa-let-7g-5p, hsa-let-7i-5p, hsa-miR-100-3p, hsa-miR-100-5p, hsa-miR-101-3p, hsa-miR-103a-3p, hsa-miR-106b-5p, hsa-miR-107, hsa-miR-10a-3p, hsa-miR-1184, hsa-miR-1200, hsa-miR-1205, hsa-miR-1207-5p, hsa-miR-122-5p, hsa-miR-1226-3p, hsa-miR-1226-5p, hsa-miR-1227-3p, hsa-miR-1228-3p, hsa-miR-1228-5p,
hsa-miR-1237-3p, hsa-miR-124-3p, hsa-miR-124-5p, hsa-miR-1245b-3p, hsa-miR-1248, hsa-miR-1249-5p, hsa-miR-1251-3p, hsa-miR-1253, hsa-miR-1256, hsa-miR-1257, hsa-miR-125a-3p, hsa-miR-125a-5p, hsa-miR-1266-3p, hsa-miR-1266-5p, hsa-miR-1271-5p, hsa-miR-1273h-5p, hsa-miR-128-3p, hsa-miR-1283, hsa-miR-1288-5p, hsa-miR-1293, hsa-miR-1294, hsa-miR-1297, hsa-miR-1303, hsa-miR-1305, hsa-miR-130a-3p,
hsa-miR-130b-3p, hsa-miR-132-3p, hsa-miR-1321, hsa-miR-1343-5p, hsa-miR-135b-3p, hsa-miR-136-5p, hsa-miR-137-3p, hsa-miR-140-3p, hsa-miR-141-5p, hsa-miR-142-3p, hsa-miR-142-5p, hsa-miR-144-3p, hsa-miR-145-3p, hsa-miR-1468-3p, hsa-miR-1470, hsa-miR-148a-3p, hsa-miR-148b-3p, hsa-miR-148b-5p, hsa-miR-149-3p, hsa-miR-149-5p, hsa-miR-151a-3p, hsa-miR-152-3p, hsa-miR-155-5p, hsa-miR-1587, hsa-miR-15a-5p,
hsa-miR-15b-5p, hsa-miR-16-2-3p, hsa-miR-16-5p, hsa-miR-17-3p, hsa-miR-17-5p, hsa-miR-181a-5p, hsa-miR-182-5p, hsa-miR-1825, hsa-miR-1827, hsa-miR-183-3p, hsa-miR-186-5p, hsa-miR-187-5p, hsa-miR-188-3p, hsa-miR-18a-5p, hsa-miR-18b-5p, hsa-miR-1915-5p, hsa-miR-192-3p, hsa-miR-192-5p, hsa-miR-193b-3p, hsa-miR-193b-5p, hsa-miR-195-3p, hsa-miR-195-5p, hsa-miR-196a-5p, hsa-miR-1976, hsa-miR-19a-3p,
hsa-miR-19b-3p, hsa-miR-202-3p, hsa-miR-204-5p, hsa-miR-20a-5p, hsa-miR-211-5p, hsa-miR-214-3p, hsa-miR-214-5p, hsa-miR-215-5p, hsa-miR-216b-3p, hsa-miR-218-2-3p, hsa-miR-218-5p, hsa-miR-221-3p, hsa-miR-222-3p, hsa-miR-223-3p, hsa-miR-223-5p, hsa-miR-2278, hsa-miR-23a-5p, hsa-miR-23b-5p, hsa-miR-24-3p, hsa-miR-25-3p, hsa-miR-2681-5p, hsa-miR-26a-5p, hsa-miR-26b-3p, hsa-miR-26b-5p, hsa-miR-27a-3p,
hsa-miR-296-3p, hsa-miR-297, hsa-miR-299-3p, hsa-miR-29a-3p, hsa-miR-29a-5p, hsa-miR-29b-2-5p, hsa-miR-29b-3p, hsa-miR-29c-3p, hsa-miR-301a-3p, hsa-miR-301b-3p, hsa-miR-302c-3p, hsa-miR-302c-5p, hsa-miR-3074-5p, hsa-miR-30a-5p, hsa-miR-30b-3p, hsa-miR-30b-5p, hsa-miR-30c-1-3p, hsa-miR-30c-2-3p, hsa-miR-30c-5p, hsa-miR-30d-5p, hsa-miR-30e-5p, hsa-miR-3120-5p, hsa-miR-3122, hsa-miR-3126-3p, hsa-miR-3128,
hsa-miR-3143, hsa-miR-3148, hsa-miR-3155a, hsa-miR-3155b, hsa-miR-3158-5p, hsa-miR-3168, hsa-miR-3170, hsa-miR-3173-3p, hsa-miR-3174, hsa-miR-3176, hsa-miR-3180-5p, hsa-miR-3185, hsa-miR-3187-3p, hsa-miR-3190-3p, hsa-miR-3190-5p, hsa-miR-32-3p, hsa-miR-32-5p, hsa-miR-3202, hsa-miR-324-5p, hsa-miR-329-3p, hsa-miR-335-5p, hsa-miR-338-3p, hsa-miR-338-5p, hsa-miR-33b-3p, hsa-miR-340-5p,
hsa-miR-342-3p, hsa-miR-34a-5p, hsa-miR-34c-5p, hsa-miR-3529-3p, hsa-miR-361-5p, hsa-miR-3613-3p, hsa-miR-3616-3p, hsa-miR-3619-5p, hsa-miR-362-3p, hsa-miR-3620-5p, hsa-miR-363-3p, hsa-miR-363-5p, hsa-miR-3662, hsa-miR-3663-3p, hsa-miR-3664-3p, hsa-miR-3665, hsa-miR-3666, hsa-miR-3667-3p, hsa-miR-367-3p, hsa-miR-3670, hsa-miR-3672, hsa-miR-3689a-3p, hsa-miR-3689b-3p, hsa-miR-3689c, hsa-miR-370-3p,
hsa-miR-3714, hsa-miR-371a-3p, hsa-miR-371b-3p, hsa-miR-376a-3p, hsa-miR-376a-5p, hsa-miR-376b-3p, hsa-miR-376c-3p, hsa-miR-377-3p, hsa-miR-377-5p, hsa-miR-378a-5p, hsa-miR-382-3p, hsa-miR-383-3p, hsa-miR-3910, hsa-miR-3913-5p, hsa-miR-3917, hsa-miR-3922-3p, hsa-miR-3925-3p, hsa-miR-3926, hsa-miR-3934-3p, hsa-miR-3938, hsa-miR-3941, hsa-miR-3942-5p, hsa-miR-3977, hsa-miR-421, hsa-miR-423-5p,
hsa-miR-424-5p, hsa-miR-4265, hsa-miR-4269, hsa-miR-4275, hsa-miR-4277, hsa-miR-4279, hsa-miR-4282, hsa-miR-4283, hsa-miR-4284, hsa-miR-4295, hsa-miR-4296, hsa-miR-4300, hsa-miR-431-5p, hsa-miR-4310, hsa-miR-4311, hsa-miR-4313, hsa-miR-4317, hsa-miR-4322, hsa-miR-4325, hsa-miR-4328, hsa-miR-4330, hsa-miR-4418, hsa-miR-4428, hsa-miR-4432, hsa-miR-4433a-3p,
hsa-miR-4435, hsa-miR-4436b-3p, hsa-miR-4437, hsa-miR-4438, hsa-miR-4443, hsa-miR-4452, hsa-miR-4453, hsa-miR-4458, hsa-miR-4465, hsa-miR-4468, hsa-miR-4469, hsa-miR-4470, hsa-miR-4473, hsa-miR-4477b, hsa-miR-4483, hsa-miR-4491, hsa-miR-4492, hsa-miR-4498, hsa-miR-449a, hsa-miR-449b-3p, hsa-miR-449b-5p, hsa-miR-4500, hsa-miR-4504, hsa-miR-450a-1-3p, hsa-miR-4510,
hsa-miR-4518, hsa-miR-4519, hsa-miR-451a, hsa-miR-4524a-3p, hsa-miR-4530, hsa-miR-4533, hsa-miR-4538, hsa-miR-454-3p, hsa-miR-4632-5p, hsa-miR-4635, hsa-miR-4639-3p, hsa-miR-4639-5p, hsa-miR-4642, hsa-miR-4643, hsa-miR-4652-3p, hsa-miR-4656, hsa-miR-4657, hsa-miR-4666a-5p, hsa-miR-4667-3p, hsa-miR-4668-3p, hsa-miR-4668-5p, hsa-miR-4675, hsa-miR-4685-5p, hsa-miR-4691-3p, hsa-miR-4691-5p,
hsa-miR-4695-5p, hsa-miR-4701-5p, hsa-miR-4703-5p, hsa-miR-4710, hsa-miR-4711-5p, hsa-miR-4715-3p, hsa-miR-4720-5p, hsa-miR-4721, hsa-miR-4722-3p, hsa-miR-4726-3p, hsa-miR-4728-5p, hsa-miR-4733-5p, hsa-miR-4739, hsa-miR-4740-3p, hsa-miR-4741, hsa-miR-4743-3p, hsa-miR-4755-3p, hsa-miR-4755-5p, hsa-miR-4756-5p, hsa-miR-4760-3p, hsa-miR-4760-5p, hsa-miR-4763-3p, hsa-miR-4763-5p, hsa-miR-4768-3p, hsa-miR-4773,
hsa-miR-4777-3p, hsa-miR-4777-5p, hsa-miR-4783-5p, hsa-miR-4786-5p, hsa-miR-4789-3p, hsa-miR-4790-3p, hsa-miR-4793-5p, hsa-miR-4794, hsa-miR-4795-5p, hsa-miR-4797-5p, hsa-miR-4799-3p, hsa-miR-4802-3p, hsa-miR-4802-5p, hsa-miR-4803, hsa-miR-483-5p, hsa-miR-484, hsa-miR-486-5p, hsa-miR-491-3p, hsa-miR-493-3p, hsa-miR-495-3p, hsa-miR-497-3p, hsa-miR-497-5p, hsa-miR-498-5p, hsa-miR-5000-5p, hsa-miR-5001-5p,
hsa-miR-5003-3p, hsa-miR-5006-3p, hsa-miR-501-3p, hsa-miR-502-3p, hsa-miR-505-3p, hsa-miR-5089-5p, hsa-miR-509-3-5p, hsa-miR-509-5p, hsa-miR-511-3p, hsa-miR-512-3p, hsa-miR-515-3p, hsa-miR-515-5p, hsa-miR-516a-3p, hsa-miR-516b-3p, hsa-miR-518a-5p, hsa-miR-5196-3p, hsa-miR-5197-3p, hsa-miR-519d-5p, hsa-miR-519e-3p, hsa-miR-519e-5p, hsa-miR-520d-5p, hsa-miR-520f-3p, hsa-miR-524-5p, hsa-miR-527, hsa-miR-539-5p,
hsa-miR-541-3p, hsa-miR-544b, hsa-miR-548a-5p, hsa-miR-548aa, hsa-miR-548ab, hsa-miR-548ac, hsa-miR-548ad-5p, hsa-miR-548ae-5p, hsa-miR-548aj-5p, hsa-miR-548ak, hsa-miR-548am-5p, hsa-miR-548ap-3p, hsa-miR-548ap-5p, hsa-miR-548aq-5p, hsa-miR-548ar-5p, hsa-miR-548as-5p, hsa-miR-548at-5p, hsa-miR-548au-5p, hsa-miR-548av-5p, hsa-miR-548ay-5p, hsa-miR-548b-3p, hsa-miR-548b-5p, hsa-miR-548bb-3p, hsa-miR-548bb-5p, hsa-miR-548c-3p,
hsa-miR-548c-5p, hsa-miR-548d-3p, hsa-miR-548d-5p, hsa-miR-548f-5p, hsa-miR-548g-5p, hsa-miR-548h-3p, hsa-miR-548h-5p, hsa-miR-548i, hsa-miR-548j-5p, hsa-miR-548k, hsa-miR-548l, hsa-miR-548n, hsa-miR-548o-5p, hsa-miR-548s, hsa-miR-548t-3p, hsa-miR-548u, hsa-miR-548v, hsa-miR-548w, hsa-miR-548x-5p, hsa-miR-548y, hsa-miR-548z, hsa-miR-551b-5p, hsa-miR-5572, hsa-miR-5579-5p, hsa-miR-5583-3p,
hsa-miR-5584-3p, hsa-miR-5584-5p, hsa-miR-5588-5p, hsa-miR-559, hsa-miR-5590-3p, hsa-miR-5591-5p, hsa-miR-567, hsa-miR-5688, hsa-miR-5692a, hsa-miR-5694, hsa-miR-5695, hsa-miR-5697, hsa-miR-5700, hsa-miR-5701, hsa-miR-571, hsa-miR-574-5p, hsa-miR-577, hsa-miR-580-5p, hsa-miR-581, hsa-miR-584-3p, hsa-miR-588, hsa-miR-590-3p, hsa-miR-603, hsa-miR-605-3p, hsa-miR-6072,
hsa-miR-6079, hsa-miR-6081, hsa-miR-6086, hsa-miR-6089, hsa-miR-6126, hsa-miR-6127, hsa-miR-6129, hsa-miR-6130, hsa-miR-6133, hsa-miR-615-3p, hsa-miR-615-5p, hsa-miR-619-5p, hsa-miR-623, hsa-miR-627-3p, hsa-miR-628-5p, hsa-miR-631, hsa-miR-633, hsa-miR-6504-3p, hsa-miR-6506-5p, hsa-miR-6507-3p, hsa-miR-6510-5p, hsa-miR-6512-3p, hsa-miR-6513-5p, hsa-miR-6514-3p, hsa-miR-6515-5p,
hsa-miR-654-5p, hsa-miR-656-5p, hsa-miR-664a-5p, hsa-miR-671-5p, hsa-miR-6715b-5p, hsa-miR-6720-5p, hsa-miR-6726-5p, hsa-miR-6727-3p, hsa-miR-6728-3p, hsa-miR-6734-3p, hsa-miR-6735-5p, hsa-miR-6737-5p, hsa-miR-6742-5p, hsa-miR-6745, hsa-miR-6747-3p, hsa-miR-6748-5p, hsa-miR-6749-3p, hsa-miR-6756-5p, hsa-miR-6759-5p, hsa-miR-676-5p, hsa-miR-6762-3p, hsa-miR-6766-5p, hsa-miR-6769a-5p, hsa-miR-6769b-5p, hsa-miR-6771-3p,
hsa-miR-6778-3p, hsa-miR-6779-5p, hsa-miR-6780a-5p, hsa-miR-6783-5p, hsa-miR-6785-5p, hsa-miR-6788-5p, hsa-miR-6792-3p, hsa-miR-6796-5p, hsa-miR-6797-5p, hsa-miR-6799-5p, hsa-miR-6800-5p, hsa-miR-6804-3p, hsa-miR-6808-5p, hsa-miR-6811-3p, hsa-miR-6812-5p, hsa-miR-6814-5p, hsa-miR-6817-3p, hsa-miR-6819-5p, hsa-miR-6823-5p, hsa-miR-6824-5p, hsa-miR-6829-5p, hsa-miR-6832-3p, hsa-miR-6833-5p, hsa-miR-6837-5p, hsa-miR-6838-5p,
hsa-miR-6844, hsa-miR-6846-5p, hsa-miR-6848-5p, hsa-miR-6849-3p, hsa-miR-6854-5p, hsa-miR-6855-5p, hsa-miR-6864-3p, hsa-miR-6864-5p, hsa-miR-6867-5p, hsa-miR-6868-3p, hsa-miR-6868-5p, hsa-miR-6873-3p, hsa-miR-6874-3p, hsa-miR-6879-5p, hsa-miR-6883-5p, hsa-miR-6885-3p, hsa-miR-6888-3p, hsa-miR-6891-3p, hsa-miR-6891-5p, hsa-miR-6893-3p, hsa-miR-6893-5p, hsa-miR-6894-5p, hsa-miR-7-1-3p, hsa-miR-7-2-3p, hsa-miR-7-5p,
hsa-miR-7106-5p, hsa-miR-7110-3p, hsa-miR-7151-3p, hsa-miR-7154-3p, hsa-miR-7156-3p, hsa-miR-7157-5p, hsa-miR-7159-5p, hsa-miR-7161-5p, hsa-miR-7162-3p, hsa-miR-7162-5p, hsa-miR-744-5p, hsa-miR-758-5p, hsa-miR-761, hsa-miR-762, hsa-miR-765, hsa-miR-766-3p, hsa-miR-766-5p, hsa-miR-767-5p, hsa-miR-769-3p, hsa-miR-769-5p, hsa-miR-7703, hsa-miR-7704, hsa-miR-7843-5p, hsa-miR-7847-3p, hsa-miR-7848-3p,
hsa-miR-7856-5p, hsa-miR-7977, hsa-miR-8054, hsa-miR-8061, hsa-miR-8064, hsa-miR-8075, hsa-miR-8087, hsa-miR-8485, hsa-miR-877-3p, hsa-miR-887-5p, hsa-miR-888-5p, hsa-miR-920, hsa-miR-921, hsa-miR-922, hsa-miR-92a-1-5p, hsa-miR-92a-2-5p, hsa-miR-92a-3p, hsa-miR-92b-3p, hsa-miR-93-3p, hsa-miR-93-5p, hsa-miR-933, hsa-miR-935, hsa-miR-939-5p, hsa-miR-940, hsa-miR-942-3p,
hsa-miR-942-5p, hsa-miR-944, hsa-miR-96-5p, hsa-miR-98-5p

microRNA set: protein K11-linked ubiquitination (GO:0070979)
